Relations of Saccharomyces cerevisiae ARP1 in curated interaction databases, through Pathway Commons

ARP1 interacts with CCR4 (BioGRID) [PMID 29158339]; NAB2 (BioGRID) [PMID 19840948]; SSA1 (IntAct) [PMID 19536198]; SSA2 (IntAct) [PMID 19536198].